Structure: limb tendon primordium
Species: Mus musculus
Database: Alliance of Genome Resources curated wild-type expression
Identifier: EMAPA:38056
Parent terms: is a tendon primordium; part of limb
Child terms with annotated genes: forelimb tendon primordium (8); hindlimb tendon primordium (1)
Aspect: anatomical structure

Genes expressed here (4):
- Dab1 (disabled 1): (TS21, RNA in situ) PMID:24519818; (TS22, RNA in situ) PMID:24519818; 1 more
- Fjx1 (four jointed box 1): (TS22, RNA in situ) PMID:16145673
- Igf2bp1 (insulin-like growth factor 2 mRNA binding protein 1): (TS22, knock-in reporter) PMID:15121863
- Scx (scleraxis scleraxis bHLH transcription factor): (TS22, RNA in situ) PMID:40959964; (TS20, RNA in situ) PMID:12168674

Further genes annotated to more specific terms (7):
- Gdf5 (growth differentiation factor 5)
- Hoxd13 (homeobox D13)
- Eya2 (EYA transcriptional coactivator and phosphatase 2)
- Hoxa13 (homeobox A13)
- Tnmd (tenomodulin)
- Mkx (mohawk homeobox)
- Col11a1 (collagen, type XI, alpha 1)
